# Endonuclease

Organism: Homo sapiens
Source: Human Protein Atlas

Genes (75):
AGO2 AGO3 ANG ANKLE1 ANKZF1 APEX1 APEX2 CPSF3 DCLRE1C DICER1 DIS3 DNA2 DNASE1 DNASE1L1 DNASE1L2 DNASE1L3 DNASE2 DNASE2B DROSHA ELAC1 ELAC2 ENDOD1 ENDOG ENDOU ENDOV
ERCC4 ERCC5 EXO1 EXOG FAN1 FEN1 G3BP1 GEN1 LACTB2 MRE11 MRPL44 MUS81 NOB1 PGBD5 PIWIL1 PIWIL2 PLD6 PMS2 PPP1R8 PXDNL RAG1 RBBP8 RNASE1 RNASE2 RNASE3
RNASE4 RNASE6 RNASE7 RNASE8 RNASEH1 RNASEH2A RNASEK RNASEL RNASET2 SETMAR SLFN11 SLFN13 SLFN14 SLX1A SLX1B SMG6 SND1 TATDN3 TSN YBEY ZC3H12A ZC3H12B ZC3H12C ZC3H12D ZRANB3
